GO term: otic placode formation
Species: Xenopus tropicalis
Database: Gene Ontology annotations
Description: The initial developmental process that will lead to the formation of the vertebrate inner ear. The otic placode forms as a thickening of the head ectoderm adjacent to the developing hindbrain.
Identifier: GO:0043049
Parent terms: is a ectodermal placode formation; part of otic vesicle formation
Aspect: biological process
Evidence codes: ISS sequence or structural similarity

Genes annotated directly (1):
- sox9 (SRY-box 9): acts upstream of or within, ISS
